Organism: Bos taurus
Source: Gene Ontology annotations
Aspect: biological process
Evidence codes: IBA biological aspect of ancestor; IEA electronic annotation; ISS sequence or structural similarity

Genes annotated directly (6):
- F2R (coagulation factor II thrombin receptor): involved in, ISS
- FBXO3 (F-box protein 3): involved in, ISS
- HMGB2 (high mobility group box 2): involved in, ISS; IEA
- IFNAR1 (interferon alpha and beta receptor subunit 1): involved in, IEA; ISS
- MAPKAPK3 (MAPK activated protein kinase 3): involved in, ISS; IEA
- S100A14 (S100 calcium binding protein A14): involved in, IBA; IEA

Genes annotated directly: involved in, IEA (26):
TRIB1, TNFRSF11A, LBP, IL1B, ADAM17, TRIM6, FER, TIRAP, IL23R, SNCA, CPS1, E2F1, OTUD5, CD6, NQO1, NOCT, CEBPB, CASP1, ERBIN, TAB2, CYP27B1, IRAK1, NFKBIZ, RAC1, SRR,
IRAK3

Genes annotated directly: involved in, IBA (4):
NOS2, NOS3, PALM3, S100A8

Further genes annotated to more specific terms (74):
ACOD1 ANKRD1 BPI CACTIN CASP7 CCL27 CCR5 CD14 CD180 CD200 CHMP5 CTR9 CX3CR1 CXCL10 CXCL5 CXCL8 CXCL9 DAB2IP F1MPZ4 GSK3B IL10 IL18 IL1A IL36G IL36RN
IL37 IRAK2 IRAK4 JAK2 LDOC1 LOC514978 LY96 MEF2C MIR224 MIR342 MIR431 MIR433 MMP8 MTDH NFKB1 NFKBIL1 NOD2 NR1H3 NR1H4 NR4A1 NUGGC PABPN1 PAF1 PF4 PLCG2
PLSCR4 PPBP PTAFR PYCARD RELA RHOA SBNO2 SCARB1 SHPK TICAM1 TICAM2 TLR4 TLR6 TNFAIP3 TNFRSF1A TNIP1 TNIP2 TRAF6 TRIM41 VIM WNT5A XBP1 ZC3H12A ZFP36

GO term: response to lipopolysaccharide
Any process that results in a change in state or activity of an organism (in terms of movement, secretion, enzyme production, gene expression, etc.) as a result of a lipopolysaccharide stimulus; lipopolysaccharide is a major component of the cell wall of gram-negative bacteria.
Identifier: GO:0032496
Synonyms: response to LPS
Parent terms: is a response to molecule of bacterial origin; is a response to lipid; is a response to oxygen-containing compound
Child terms with annotated genes: detection of lipopolysaccharide (4); cellular response to lipopolysaccharide (80)
